Organism: Rattus norvegicus
Source: Gene Ontology annotations
Aspect: biological process
Evidence codes: IEA electronic annotation; ISO sequence orthology

Genes annotated directly (5):
- Atg12 (autophagy related 12): involved in, ISO
- Cln3 (CLN3 lysosomal/endosomal transmembrane protein, battenin): involved in, ISO
- Tecpr1 (tectonin beta-propeller repeat containing 1): involved in, IEA; ISO
- Tbc1d25 (TBC1 domain family, member 25): involved in, IEA; ISO
- Atg5 (autophagy related 5): involved in, IEA; ISO

Further genes annotated to more specific terms (11):
- Rubcn (rubicon autophagy regulator)
- Tom1 (target of myb1 membrane trafficking protein)
- Phf23 (PHD finger protein 23)
- Irgm (immunity-related GTPase M)
- Smcr8 (SMCR8-C9orf72 complex subunit)
- Adrb2 (adrenoceptor beta 2)
- Calcoco2 (calcium binding and coiled-coil domain 2)
- Ubqln4 (ubiquilin 4)
- Clec16a (C-type lectin domain containing 16A)
- Tmem39a (transmembrane protein 39a)
- Fyco1 (FYVE and coiled-coil domain autophagy adaptor 1)

GO term: regulation of autophagosome maturation
Any process that modulates the frequency, rate or extent of autophagosome maturation.
Identifier: GO:1901096
Synonyms: regulation of autophagic vacuole fusion; regulation of autophagosome fusion
Parent terms: is a regulation of macroautophagy; is a regulation of organelle organization; is a regulation of protein-containing complex disassembly
Regulates: regulates autophagosome maturation
Child terms with annotated genes: negative regulation of autophagosome maturation (5); positive regulation of autophagosome maturation (7)
